Organism: Xenopus laevis
Source: Gene Ontology annotations
Aspect: biological process
Evidence codes: ISS sequence or structural similarity

Genes annotated directly (1):
- flcn.S (folliculin S homeolog): acts upstream of or within, ISS

Further genes annotated to more specific terms (1):
nudt21.L

GO term: regulation of pro-B cell differentiation
Any process that modulates the frequency, rate or extent of pro-B cell differentiation.
Identifier: GO:2000973
Synonyms: regulation of pro-B lymphocyte differentiation
Parent terms: is a regulation of lymphoid progenitor cell differentiation
Regulates: regulates pro-B cell differentiation
Child terms with annotated genes: positive regulation of pro-B cell differentiation (1)
